Organism: Sus scrofa
Source: Gene Ontology annotations
Aspect: molecular function
Evidence codes: IBA biological aspect of ancestor; IEA electronic annotation

Genes annotated directly (1):
- CRAT: enables, IEA; IBA

GO term: carnitine O-acetyltransferase activity
Catalysis of the reaction: acetyl-CoA + carnitine = (R)-O-acetylcarnitine + CoA.
Identifier: GO:0004092
Parent terms: is a carnitine O-acyltransferase activity; is a O-acetyltransferase activity
